# bone maturation

Organism: Mus musculus
Source: Gene Ontology annotations
Aspect: biological process
Evidence codes: IMP mutant phenotype; ISO sequence orthology; ISS sequence or structural similarity

A developmental process, independent of morphogenetic (shape) change, that is required for bone to attain its fully functional state.

Genes annotated directly (2):
- Fgfr3 (fibroblast growth factor receptor 3): involved in, IMP PMID:20582225
- Mbtps2 (membrane-bound transcription factor peptidase, site 2): involved in, ISS; ISO

Further genes annotated to more specific terms (23):
Adamts12, Adamts17, Adamts7, Ano6, Ccdc154, Dchs1, Dchs2, Ebp, Enpp1, Ext1, Fat4, Ift80, Igf1, Lep, Phospho1, Plxnb1, Rhoa, Ryr1, Sema4d, Snx10, Thbs3, Xylt1, Zbtb16

Identifier: GO:0070977
Parent terms: is a animal organ maturation; part of bone development
Child terms with annotated genes: ossification involved in bone maturation (23)
